# Leukemia_Bomben07_20genes

Organism: Homo sapiens
Source: GeneSigDB
Tissue: Leukemia
Study organism: Human
Platform: OPERON_HUMANv2
Source paper: PMID 17148579, TableS31

Table S3. Genes differentially expressed in homHCDR3 IGHV3-21 versus nonhomHCDR3 IGHV3-21 CLLs * genes names are those reported in the Operon 2.0 GAL (gene array layout) file; if possible  gene names were updated according to the “Onto-Translate” and “Onto-Miner” tools available in the context of the “Onto-Tools” open access software suite for analysis of microarray dataset (http://vortex.cs.wayne.edu/Projects.html); † adjusted p value  according to the SAM method reported in text; ‡ Median Log Difference (homHCDR3-IGHV3-21 vs. nonhomCDR3-IGHV3-21); § as shown in Fig. 5B (positions 1-20  from up to bottom).

Genes (15):
VEZT SGCZ SLC35F6 MAP3K4 WNT16 CXCR5 GRAMD1B TRIM2 PABPC1 BIRC2 ADCY1 NTHL1 RAB27B TTC5 HINT1
